Organism: Drosophila melanogaster
Source: Gene Ontology annotations
Aspect: molecular function
Evidence codes: ISS sequence or structural similarity

Genes annotated directly (3):
- CG5418 (uncharacterized protein): enables, ISS
- CG12177 (uncharacterized protein): enables, ISS
- CG11158 (uncharacterized protein): enables, ISS

GO term: ribosylpyrimidine nucleosidase activity
Catalysis of the reaction: an N-D-ribosylpyrimidine + H2O = D-ribose + a pyrimidine.
Identifier: GO:0050263
Parent terms: is a hydrolase activity, hydrolyzing N-glycosyl compounds
